# HES2 (hes family bHLH transcription factor 2)

Organism: Homo sapiens
Source: TFLink, small- and large-scale evidence

Targets (1117):
AATF, ABCA10, ABCA5, ABCC3, ABCF2, ABCG1, ABHD11, ABHD12, ABHD16A, ABHD4, ABLIM1, ABLIM2, ABT1, ACAP3, ACKR5, ACOT13, ACOT7, ACOX2, ACSS2, ACTN1, ADAM28, ADAM9, ADAP1, ADAR, ADCY7,
ADD3, ADGRF4, ADGRG3, ADHFE1, ADIPOR2, ADPRS, ADRM1, ADTRP, AFDN, AGFG2, AGK, AGPS, AGTPBP1, AHCYL1, AIG1, AJUBA, AKAP6, AKNA, AKR1C2, AKR1C3, AKR1C4, ALAS1, ALDH1A2, ALDH3A1, ALDH3B1,
ALG10, ALG10B, ALG13, ALG3, ALOX5AP, ALPK1, AMBRA1, ANAPC5, ANK3, ANKEF1, ANKRD1, ANKRD11, ANKRD13D, ANKRD40, ANP32B, ANXA1, ANXA11, ANXA2, ANXA2R, AOPEP, AOX1, AP1G1, APBA3, APOLD1, AQP3,
ARAP3, AREG, ARFIP1, ARHGAP21, ARHGAP24, ARHGAP26, ARHGEF19, ARID5B, ARL14EPL, ARNT, ASB9, ASCC2, ASDURF, ASNSD1, ATAD1, ATF3, ATF6, ATG10, ATP11C, ATP2C1, ATP5MC2, ATP8B4, ATP9B, ATXN10, ATXN7L1,
AURKA, AURKAIP1, AVL9, AXL, B4GAT1, BAZ2B, BBC3, BCL10, BCL6, BCO2, BCOR, BCR, BDKRB1, BDP1, BEST1, BHLHE40, BMERB1, BMF, BMP1, BMPR1B, BNC2, BOD1L1, BOLA1, BPHL, BRD4,
BRF2, BRWD1, BTBD19, BTF3L4, BUD31, BZW2, C11orf68, C11orf86, C1orf174, C1orf21, C1orf226, C1QTNF6, C1RL, C1S, C2orf76, C3, C4BPA, C4orf33, C4orf46, C4orf51, C8orf74, CADM2, CALCOCO2, CALD1, CALHM5,
CALM1, CALM2, CALM3, CAMK2G, CAPN2, CAPN8, CAPS, CAPS2, CASK, CASP4, CAV1, CBX4, CCDC159, CCDC171, CCDC18, CCDC192, CCDC57, CCDC83, CCDC88B, CCDC9B, CCL20, CCN2, CCND3, CCNG2, CD109,
CD55, CD59, CDC40, CDC42SE1, CDC7, CDCA2, CDK12, CDK5RAP1, CDK5RAP2, CDKL3, CDKL4, CDRT4, CEACAM19, CEBPA, CECR2, CELSR1, CEP112, CEP70, CEP85L, CFAP418, CFB, CFD, CFDP1, CHAC1, CHAF1A,
CHCHD5, CHD1, CHD2, CHEK2, CHI3L2, CHN2, CHP1, CIART, CIDEC, CIPC, CISD1, CLASP1, CLCF1, CLCN4, CLDN2, CLDN6, CLDN7, CLEC4G, CLGN, CLIP1, CLK4, CLN6, CLVS1, CMC4, CNIH3,
CNOT12, COL12A1, COL7A1, COLEC11, COQ5, COQ8B, COTL1, CP, CPD, CPSF1, CRKL, CRYAB, CRYBG1, CS, CSAD, CSF2RA, CSGALNACT1, CSNK1D, CSTA, CSTF1, CTR9, CTSB, CTSC, CTSD, CUEDC1,
CUL2, CUL3, CUX1, CXADR, CXCL2, CXCL8, CYB5A, CYGB, CYP24A1, CYP3A43, CYP4A11, CYP4B1, CYTH1, DAAM1, DAGLB, DAW1, DBI, DCBLD1, DCBLD2, DCDC2, DCUN1D4, DDB2, DDC, DDIAS, DDIT3,
DDIT4, DDX10, DDX27, DDX41, DDX47, DDX60L, DENND10, DENND2B, DENND3, DEPDC4, DHRS12, DHRS9, DHRSX, DIO2, DIXDC1, DLC1, DLG5, DLGAP1, DLST, DLX4, DMAP1, DNAH11, DNAH3, DNAJC28, DNASE1L3,
DNMT3B, DPH6, DPY19L1, DRAM1, DRAP1, DRC8, DTNA, DTWD1, DUSP1, DUSP6, DZIP1L, E2F2, E4F1, EBF4, ECE2, ECHDC3, EDEM1, EDN3, EEF1AKMT1, EEF1AKMT4, EEF1AKMT4-ECE2, EFNA1, EFNA5, EHD1, EHF,
EHMT1, EID1, EIF2AK3, EIF2D, EIF2S3, EIF4A1, EIF4E, EIF5A2, ELANE, ELF1, ELOVL6, EML2, ENAH, ENKUR, ENO1, ENO3, ENPP3, EP400P1, EPB41, EPHB2, EPHB4, EPS8, ERCC4, ERGIC1, ERI1,
ESCO1, ETF1, ETFDH, ETNK2, ETV6, EVL, EXD3, EXOC3L4, EXOSC7, EYS, EZR, F7, FADS1, FADS3, FAM107B, FAM13A, FAM167A, FAM184A, FAM186A, FAM219B, FAM227B, FAM9B, FASTKD5, FBN3, FBXL18,
FBXL5, FBXO38, FERMT2, FGA, FGD4, FGF14, FGFR1, FGFR4, FGL1, FHAD1, FHL1, FKBP9, FKSG59, FLNB, FLOT1, FMN1, FNDC3A, FOS, FOSL2, FOXJ3, FOXN2, FOXQ1, FPGS, FSIP1, FST,
FTL, FUT5, GABRB3, GABRE, GALNT10, GALNT18, GALNT9, GARS1, GAS7, GBE1, GCC2, GCLC, GDF15, GDI1, GDPD1, GFPT2, GLTPD2, GLYATL1, GMCL1, GNAL, GNL3L, GON4L, GPAT3, GPD1L, GPRC5A,
GREB1, GRIA3, GSDMC, GSN, GTF2F2, GTF3C3, GTPBP2, GXYLT2, GZF1, H2BC21, H4C1, HAL, HAVCR1, HBP1, HBS1L, HCAR2, HDAC11, HDAC5, HDLBP, HERPUD2, HES4, HGD, HIPK3, HIVEP1, HIVEP2,
HK1, HMG20A, HMGCL, HMGN4, HMOX1, HNMT, HNRNPF, HNRNPU, HOOK2, HOXA5, HOXD11, HRH1, HSD11B1, HSD17B11, HSPA9, HSPD1, HSPE1, HSPE1-MOB4, HTR1D, IDH1, IFNAR1, IFNGR1, IFNL3, IFT122, IGF1R,
IGF2R, IGFLR1, IGLV3-22, IL1R1, IL1RAP, IL6R, INAVA, INHBE, INTS5, INTU, IQGAP2, IRAK3, IRF2, IRF2BP1, IRS2, ISG15, ISG20, ISL2, ITGA1, ITGB1, ITGB3BP, ITGB5, ITPRIP, ITPRIPL2, JDP2,
JPH2, JRK, KAT2B, KAT6A, KATNBL1, KCNE1, KCNK1, KDM3A, KDM4A, KDSR, KIAA0232, KIAA0319L, KIAA2012, KIF17, KIF18A, KIFC3, KLF13, KLF5, KLF7, KLHDC4, KLHL24, KLHL4, KLRK1, KMT2A, KNL1,
KPNA7, KRT7, KRT8, LAMP1, LBP, LCE3D, LCN2, LDLRAD4, LGALSL, LIMCH1, LMO4, LMO7, LMX1B, LONRF1, LONRF3, LPIN2, LRBA, LRIG3, LRMDA, LRRC27, LRRFIP2, LTBP1, LTBR, LZTFL1, MAFK,
MAP2K3, MAP3K20, MAP3K8, MAPK15, MAPK3, MARCHF3, MARCHF5, MARCHF7, MASP1, MBD4, MBD6, MBNL1, MBP, MCCC1, MCCC2, MCF2L2, MCL1, MCTP1, MDH1, MDH2, MDP1, ME2, MECP2, MED20, MED23,
MED28, MEIS1, MEST, METAP1, METTL15, MFSD6, MIB1, MID1IP1, MIDEAS, MIDN, MISP3, MITF, MIX23, MKNK2, MLIP, MLPH, MMP19, MMS19, MNT, MPP1, MPP3, MRC2, MRO, MROH1, MRPL3,
MRPL46, MRPL54, MRPS15, MRPS23, MRPS30, MRPS31, MRPS35, MRPS5, MSANTD3, MSL2, MT1F, MT2A, MTARC1, MTCP1, MTF2, MTHFD1, MTHFD1L, MTHFD2L, MTMR12, MTMR9, MTO1, MUC1, MYBPC1, MYH9, MYO10,
MYO18B, N4BP2L2, NAB2, NBL1, NCOA7, NCR3LG1, NDRG1, NDUFA12, NDUFB11, NDUFS4, NECAP2, NEDD4, NEDD4L, NEMP1, NFE2L2, NFIA, NFIB, NFIC, NFKBIA, NFKBIZ, NFX1, NGLY1, NHEJ1, NIBAN1, NIBAN2,
NIPAL2, NISCH, NME1, NME2, NMI, NNMT, NOL11, NPIPB8, NR1H3, NR3C1, NR4A1, NRG1, NRP1, NRP2, NRXN2, NSFL1C, NTN4, NUF2, NUMB, NXN, OAZ1, OGT, OIP5, OLAH, OMG,
OPN3, ORC1, OSBPL1A, OSMR, P2RY8, P4HA2, P4HA3, P4HB, PAFAH2, PALMD, PAM16, PARD3, PARP8, PAXBP1, PCBP1, PCBP2, PCID2, PDAP1, PDCD1LG2, PDCD6, PDE4D, PDGFC, PDK1, PDK4, PDLIM1,
PDLIM5, PDLIM7, PDXK, PEAK1, PECR, PER1, PER2, PGAM1, PGC, PHACTR4, PHF20, PHLDB2, PHYHD1, PI3, PIGO, PIGT, PIGU, PIK3C2B, PIK3C3, PIWIL2, PLAC1, PLCE1, PLCXD1, PLD1, PLEKHG2,
PLEKHH3, PLEKHM1, PLIN1, PLIN2, PLOD2, PMEPA1, PMM1, PNN, PNP, PNPLA1, PNPLA2, PNRC1, POC1A, POLG, POLR2A, POR, PPARG, PPP1R15B, PRAF2, PRAME, PRCP, PRDM15, PRDM6, PRG4, PRKCH,
PRMT5, PRPF38A, PRR13, PRRC2B, PSAT1, PSMA1, PSMF1, PSMG3, PTCH1, PTGFR, PTGS2, PTP4A1, PTPN12, PTPN20, PTPRG, PTPRM, PUSL1, PYCR1, QTGAL, RAB31, RAB37, RAB39B, RAB3D, RAB5IF, RABEP2,
RABEPK, RACGAP1, RARB, RASGRP2, RASSF9, RBBP5, RBM10, RBM39, RBM45, RBP4, RCAN1, RCL1, RCOR3, RDH11, RDH12, RDX, RERGL, RFESD, RFFL, RFX2, RGS20, RGS5, RHCG, RHEB, RHOBTB2,
RHOBTB3, RHOT2, RIOK3, RMDN3, RNF13, RNF145, RNF149, RNF212, RNF32, ROS1, RPAP1, RPH3AL, RPL24, RPL26, RPL34, RPL6, RPS6KB1, RPS7, RRBP1, RSU1, RUSC2, RUVBL1, RXFP1, RXRA, S100A10,
S100A12, S100A6, S100A8, S100A9, S100P, S100PBP, SAA1, SACK1A, SAMD4B, SAXO5, SBNO2, SCG5, SCLT1, SCMH1, SCN8A, SCNN1A, SCUBE2, SDHD, SEC62, SEH1L, SEL1L3, SEMA4C, SEPTIN2, SEPTIN9, SERPINB8,
SERPINE1, SESN2, SET, SETD5, SFTPD, SGK1, SGK3, SGPP1, SH2D5, SH2D6, SH3BP4, SH3GL1, SH3TC1, SHANK2, SHC4, SHISAL2B, SHKBP1, SHTN1, SIAH1, SKIL, SLC16A1, SLC17A1, SLC17A5, SLC1A5, SLC22A4,
SLC23A1, SLC25A28, SLC2A14, SLC2A4RG, SLC33A1, SLC35D1, SLC38A1, SLC38A2, SLC3A2, SLC44A1, SLC45A4, SLC51B, SLC60A2, SLC7A11, SLC7A6, SLC7A7, SLC7A8, SLC9A1, SLC9B1, SLCO1B7, SLFN12, SLPI, SLTM, SMAD1, SMAD6,
SMAD7, SMARCA2, SMARCD2, SMG8, SMIM14, SMIM20, SMIM36, SMPDL3B, SNORC, SNX12, SNX16, SNX18, SNX27, SNX8, SOCS3, SORBS3, SP100, SPATS2L, SPIDR, SPIN1, SPPL2A, SPRED2, SPRY4, SPX, SQOR,
SRBD1, SRCIN1, SRGN, SRI, SRPX2, SRRM3, SSBP2, SSTR5, ST20, STAT1, STAT3, STAT4, STAT6, STAU1, STC1, STK40, STRA6, STX1A, SUB1, SUMF2, SUMO2, SUPT5H, SUSD1, SYBU, SYCN,
SYNC, SYNCRIP, SYNPO, SYT7, TAF1D, TAGLN2, TBC1D16, TBC1D28, TBL1X, TBPL1, TCEANC, TCF3, TCF4, TCF7L2, TDP2, TEAD1, TET2, TEX12, TEX2, TFE3, TFEB, TFRC, TGFBI, TGFBR1, TGFBR2,
TGIF1, THADA, THRA, TIGD2, TIMM13, TLR5, TM2D2, TM4SF1, TM4SF4, TMBIM1, TMC1, TMED10, TMED2, TMEM143, TMEM14C, TMEM205, TMEM260, TMEM33, TMEM40, TMEM9, TMEM91, TMSB4X, TNFAIP6, TNFRSF1A, TNIP1,
TNPO1, TNS1, TOMM5, TOR1A, TPD52L2, TPK1, TPM4, TPRA1, TPT1, TRAF2, TRAPPC2, TRAPPC2B, TRAPPC3, TRAPPC5, TRAV13-2, TRAV5, TRIB1, TRIB3, TRIM29, TRIM31, TRMU, TRPC4AP, TRPM7, TRPM8, TSEN15,
TSFM, TSPAN19, TTC7A, TTC7B, TTI2, TUBA1C, TUT1, TXNDC11, TXNDC12, TXNRD1, UBB, UBC, UBE2A, UBE2B, UBOX5, UBR4, UBXN7, UGT1A7, UGT2A3, UGT2B10, UGT2B11, UGT2B28, UGT2B7, ULBP1, UPP1,
UQCC1, UQCC6, USP3, USP43, USP45, USP54, USP9X, UTP3, UTRN, UTY, VAV3, VIM, VMP1, VNN3P, VPS72, VPS9D1, VWA8, VWC2L, WASF1, WASL, WDPCP, WDR7, WIZ, WSB2, WWTR1,
XDH, XPO6, XRCC5, YAF2, YAP1, YARS1, ZBTB20, ZBTB38, ZBTB4, ZBTB44, ZBTB7A, ZC3H12A, ZC3H12C, ZC3H7A, ZDHHC18, ZDHHC3, ZFAND5, ZFP36L2, ZFR, ZMAT1, ZMIZ1, ZNF14, ZNF200, ZNF217, ZNF221,
ZNF263, ZNF276, ZNF280A, ZNF286A, ZNF354B, ZNF391, ZNF414, ZNF420, ZNF529, ZNF547, ZNF580, ZNF581, ZNF594, ZNF641, ZNF706, ZNF766, ZSWIM2
